Organism: Saccharomyces cerevisiae S288C
Source: Gene Ontology annotations
Aspect: cellular component
Evidence codes: NAS non-traceable author statement

Genes annotated directly (4):
- CMD1 (calmodulin): part of, NAS PMID:11381095; NAS PMID:16120677
- MLC1 (Mlc1p): part of, NAS PMID:11381095; NAS PMID:16120677
- MYO2: part of, NAS PMID:16120677
- MYO4: part of, NAS PMID:11381095

GO term: myosin V complex
A myosin complex containing a dimer of class V myosin heavy chains and associated light chains; involved in intracellular transport. Myosin V is a dimeric molecule consisting of conserved motor domains followed by 6 IQ motifs which bind specific light chains and calmodulin. The tail domain is important for cellular localization and cargo binding and can be divided into an alpha-helical coiled coil region and a C-terminal globular region.
Identifier: GO:0031475
Parent terms: is a unconventional myosin complex
